Organism: Homo sapiens
Source: Harmonizome dataset TargetScan Predicted Conserved microRNA Targets
Set type: microRNA
Association: target gene-microRNA associations predicted using conserved miRNA seed sequences
Measurement: association by computational motif search

Genes (101):
- TCAF1 (TRPM8 channel associated factor 1)
- BRI3BP (BRI3 binding protein)
- FRS2 (fibroblast growth factor receptor substrate 2)
- RORC (RAR related orphan receptor C)
- AHI1 (Abelson helper integration site 1)
- CHP1 (calcineurin like EF-hand protein 1)
- HELZ (helicase with zinc finger)
- PLS1 (plastin 1)
- FGF23 (fibroblast growth factor 23)
- GGT7 (gamma-glutamyltransferase 7)
- DAG1 (dystroglycan 1)
- SYN1 (synapsin I)
- HRH1 (histamine receptor H1)
- FOXR2 (forkhead box R2)
- YBX3 (Y-box binding protein 3)
- PPP1R9B (protein phosphatase 1 regulatory subunit 9B)
- MEF2D (myocyte enhancer factor 2D)
- GPC6 (glypican 6)
- APLP1 (amyloid beta precursor like protein 1)
- CLIP3 (CAP-Gly domain containing linker protein 3)
- PIGA (phosphatidylinositol glycan anchor biosynthesis class A)
- GRIK5 (glutamate ionotropic receptor kainate type subunit 5)
- DLX3 (distal-less homeobox 3)
- NF1 (neurofibromin 1)
- DPY19L1 (dpy-19 like C-mannosyltransferase 1)
- RERE (arginine-glutamic acid dipeptide repeats)
- WNT4 (Wnt family member 4)
- HOXC8 (homeobox C8)
- STK4 (serine/threonine kinase 4)
- SERF2 (small EDRK-rich factor 2)
- ARL10 (ARF like GTPase 10)
- PDCD4 (programmed cell death 4)
- COPS2 (COP9 signalosome subunit 2)
- SETD7 (SET domain containing 7, histone lysine methyltransferase)
- ACVR2B (activin A receptor type 2B)
- SIRPA (signal regulatory protein alpha)
- ZFX (zinc finger protein X-linked)
- ZNF200 (zinc finger protein 200)
- STAT3 (signal transducer and activator of transcription 3)
- NRXN2 (neurexin 2)
- CYP26B1 (cytochrome P450 family 26 subfamily B member 1)
- UBE4A (ubiquitination factor E4A)
- ATP1B2 (ATPase Na+/K+ transporting subunit beta 2)
- IGSF3 (immunoglobulin superfamily member 3)
- SZRD1 (SUZ RNA binding domain containing 1)
- SHROOM3 (shroom family member 3)
- AIF1L (allograft inflammatory factor 1 like)
- RBBP4 (RB binding protein 4, chromatin remodeling factor)
- POTEM (POTE ankyrin domain family member M)
- RABL3 (RAB, member of RAS oncogene family like 3)
- SCN2B (sodium voltage-gated channel beta subunit 2)
- FBXL20 (F-box and leucine rich repeat protein 20)
- STXBP4 (syntaxin binding protein 4)
- KDM7A (lysine demethylase 7A)
- WIZ (WIZ zinc finger)
- CC2D1A (coiled-coil and C2 domain containing 1A)
- NMT1 (N-myristoyltransferase 1)
- CREBRF (CREB3 regulatory factor)
- TRIM9 (tripartite motif containing 9)
- RNF170 (ring finger protein 170)
- MEX3A (mex-3 RNA binding family member A)
- DDA1 (DET1 and DDB1 associated 1)
- KPNA1 (karyopherin subunit alpha 1)
- RNF157 (ring finger protein 157)
- GDF11 (growth differentiation factor 11)
- CENPP (centromere protein P)
- SOX12 (SRY-box transcription factor 12)
- KAT7 (lysine acetyltransferase 7)
- SCNN1A (sodium channel epithelial 1 subunit alpha)
- CEP350 (centrosomal protein 350)
- ZBTB38 (zinc finger and BTB domain containing 38)
- GNA13 (G protein subunit alpha 13)
- DSTYK (dual serine/threonine and tyrosine protein kinase)
- MIMS2 (mitochondrial inner membrane structural 2)
- SMG1 (SMG1 nonsense mediated mRNA decay associated PI3K related kinase)
- GPR173 (G protein-coupled receptor 173)
- HSPBP1 (HSPA (Hsp70) binding protein 1)
- HNRNPA2B1 (heterogeneous nuclear ribonucleoprotein A2/B1)
- GLUL (glutamate-ammonia ligase)
- SCN3B (sodium voltage-gated channel beta subunit 3)
- ZCCHC3 (zinc finger CCHC-type containing 3)
- AQP4 (aquaporin 4)
- RLIM (ring finger protein, LIM domain interacting)
- URM1 (ubiquitin related modifier 1)
- XYLT1 (xylosyltransferase 1)
- FAM167A (family with sequence similarity 167 member A)
- ARL4C (ARF like GTPase 4C)
- RORA (RAR related orphan receptor A)
- ONECUT2 (one cut homeobox 2)
- BRD3 (bromodomain containing 3)
- NDRG4 (NDRG family member 4)
- BTRC (beta-transducin repeat containing E3 ubiquitin protein ligase)
- ZNF592 (zinc finger protein 592)
- SLC22A3 (solute carrier family 22 member 3)
- MXD1 (MAX dimerization protein 1)
- WIPF2 (WAS/WASL interacting protein family member 2)
- LARP1 (La ribonucleoprotein 1, translational regulator)
- FZD5 (frizzled class receptor 5)
- SSH2 (slingshot protein phosphatase 2)
- SEC14L5 (SEC14 like lipid binding 5)
- METTL8 (methyltransferase 8, tRNA N3-cytidine)

Set: hsa-miR-3170
Link: http://www.targetscan.org/cgi-bin/targetscan/vert_70/targetscan.cgi?mirg=hsa-miR-3170
